Carlito syrichta: curated Gene Ontology annotations
Source: UniProt-GOA
Evidence codes: ISS sequence or structural similarity

mitochondrial inner membrane (cellular component, GO:0005743)
- COX6B1 (Cytochrome c oxidase subunit 6B1): located in, ISS
- MT-ND5 (NADH-ubiquinone oxidoreductase chain 5): located in, ISS
- COX7C (Cytochrome c oxidase subunit 7C, mitochondrial): located in, ISS
- COX8A (Cytochrome c oxidase subunit 8A, mitochondrial): located in, ISS
- COX8B (Cytochrome c oxidase subunit 8B, mitochondrial): located in, ISS
- COX6C (Cytochrome c oxidase subunit 6C): located in, ISS
- MT-CO2 (Cytochrome c oxidase subunit 2): located in, ISS

respiratory chain complex IV (cellular component, GO:0045277)
- MT-CO2: part of, ISS

mitochondrial electron transport, NADH to ubiquinone (biological process, GO:0006120)
- MT-ND5: involved in, ISS

mitochondrial respiratory chain complex I assembly (biological process, GO:0032981)
- MT-ND5: involved in, ISS

positive regulation of cholesterol efflux (biological process, GO:0010875)
- APOA1 (Apolipoprotein A-I): involved in, ISS

positive regulation of phagocytosis (biological process, GO:0050766)
- APOA1: involved in, ISS

positive regulation of phospholipid efflux (biological process, GO:1902995)
- APOA1: involved in, ISS

protein stabilization (biological process, GO:0050821)
- APOA1: involved in, ISS

NADH dehydrogenase (ubiquinone) activity (molecular function, GO:0008137)
- MT-ND5: enables, ISS

cytochrome-c oxidase activity (molecular function, GO:0004129)
- MT-CO2: enables, ISS; contributes to, ISS

protein homodimerization activity (molecular function, GO:0042803)
- APOA1: enables, ISS
